Organism: Rattus norvegicus
Source: Rat Genome Database disease ontology annotations
Evidence codes: ISO sequence orthology

Genes annotated directly (2):
- Tbck (TBC1 domain containing kinase): ISO from ClinVar PMID:25741868
- Nalcn (sodium leak channel, non-selective): ISO from OMIM; ISO from ClinVar PMID:17576681; ISO PMID:23749988; 1 more

Disease: Infantile Hypotonia with Psychomotor Retardation and Characteristic Facies 1
Identifier: DOID:9008988
Synonyms: IHPRF; IHPRF1; Infantile neuroaxonal neurodegeneration with facial dysmorphism
Parent terms: is a Infantile Hypotonia with Psychomotor Retardation and Characteristic Facies
